Twist2 (twist basic helix-loop-helix transcription factor 2) (part 1 of 5)
Mus musculus, UniBind robust binding sites

Method: ChIP-seq peaks with a well-placed motif match, within 1000 bases of a transcription start site; from most of the collection's experiments

Genes with a site, most supported first (11855):
Gm16041, Rgs20, Atp6v1h, Rb1cc1, ENSMUSG00000090031, Pcmtd1, ENSMUSG00000097797, Rrs1, ENSMUSG00000079671, Vcpip1, Gm39590, Cspp1, Cpa6, Prex2, Sulf1, Gm37409, Tram1, Eya1, Terf1, Tmem70, Lincmd1, Mir206, Tram2, Tmem14a, Gm7094,
ENSMUSG00000099343, Kcnq5, Gm38173, Bag2, Bend6, Dst, Gm38049, Uggt1, Arid5a, Ankrd23, Ankrd39, Cox5b, Actr1b, Mgat4a, Eif5b, Txndc9, Rev1, Gm37309, Tbc1d8, Map4k4, ENSMUSG00000102985, Il1r1, Gm17970, Il1rl1, ENSMUSG00000102676,
Mrps9, ENSMUSG00000041878, Tgfbrap1, AI597479, Fhl2, Gm29041, Nck2, Gm8307, Gm18303, Slc39a10, Tmeff2, Gm28320, 9330175M20Rik, ENSMUSG00000101702, Gm28055, Gm28323, Gls, Gm53065, Hibch, Gm16107, Akap19, Osgepl1, Stk17b, Hecw2, Coq10b,
ENSMUSG00000103030, Mob4, ENSMUSG00000097649, Mars2, Plcl1, ENSMUSG00000104310, ENSMUSG00000087022, Aox1, Nif3l1, Gm20257, Cflar, Trak2, Stradb, Tmem237, ENSMUSG00000097573, Mpp4, Gm973, Bmpr2, Wdr12, Nbeal1, Cyp20a1, ENSMUSG00000085965, Gm37198, Pard3b, Nrp2,
Eef1b2, Ndufs1, ENSMUSG00000098850, Platr12, 4933402D24Rik, Mettl21a, Gm28982, ENSMUSG00000102140, Fzd5, Plekhm3, Idh1, Map2, Rpe, Gm15826, Lancl1, Gm16076, Ikzf2, Vwc2l, Atic, Fn1, Apol7d, ENSMUSG00000099707, ENSMUSG00000093956, ENSMUSG00000093843, Tmem169,
Pecr, Marchf4, Igfbp2, ENSMUSG00000098697, Tns1, Rufy4, Aamp, Pnkd, Gm37503, Gm29358, Tmbim1, Catip, Rnf25, Stk36, Cyp27a1, Prkag3, Abcb6, Tuba4a, Gm50472, Dnajb2, Gm28294, Ptprn, Dnpep, Des, Obsl1,
Inha, Rnf228, Sgpp2, Gm29187, Ccdc195, Mir6344, Irs1, ENSMUSG00000065055, Krtap28-13, Dner, Mir5126, Itm2c, Htr2b, ENSMUSG00000101328, Ptma, Alpi, Gm29372, Chrnd, Chrng, Gigyf2, Neu2, Gm19582, Usp40, Ugt1a7c, Gm15372,
Gm29538, Arl4c, Agap1, Gm38277, Gm36970, Gm28199, Lrrfip1, Erfe, Ilkap, ENSMUSG00000100253, Hes6, Gm28382, Gm19085, Twist2, Gm37600, Or9s13, Otos, Gpc1, Dusp28, Gpr35, Mterf4, Gm28535, Hdlbp, Septin2, Sept2,
Farp2, Gm28536, Thap4, Gal3st2, 4930440C22Rik, Fam174a, St8sia4, Ppip5k2, Gm7967, Relch, Pign, Gm37779, ENSMUSG00000100247, ENSMUSG00000054006, Bcl2, Serpinb5, Epb41l5, ENSMUSG00000101224, Dbi, 3110009E18Rik, Insig2, Gm37174, Ccdc93, Ddx18, Actr3,
Slc35f5, Ccnt2, 2900009J06Rik, Gm38248, Zranb3, Gm38026, R3hdm1, Gm29597, Cxcr4, Cd55, ENSMUSG00000085526, Pfkfb2, Gm25549, Eif2d, Rassf5, Ikbke, Elk4, ENSMUSG00000088779, Lemd1, Tmcc2, Dstyk, Pik3c2b, ENSMUSG00000101102, Gm26616, Plekha6,
Kiss1, Etnk2, Lax1, Gm37368, Gm28441, Optc, Btg2, Gm38140, Ppfia4, Ppp1r12b, Lgr6, Ptprv, Gpr37l1, Lmod1, Shisa4, Ipo9, Nav1, ENSMUSG00000054412, Csrp1, Tnnt2, Tmem9, Ascl5, Cacna1s, Gm37759, Camsap2,
Ddx59, 9230116N13Rik, ENSMUSG00000097113, Gm37293, Gm28556, Dennd1b, Gm37045, B3galt2, Cdc73, Glrx2, Rgs2, Ptgs2, Ptgs2os, Tpr, Odr4, ENSMUSG00000096851, Rgl1, Gm15479, Lamc1, Rgs8, C230024C17Rik, Rgs16, Rnasel, Glul, Teddm2,
Mir8114, A830008E24Rik, Ier5, Mr1, Xpr1, Gm5532, Gm38113, Abl2, Cryzl2, Sec16b, Cop1, Gm37115, Gm37212, Gm37634, 2810442N19Rik, Mir199a-2, Dnm3os, Fmo1, Gm37273, Gm29500, Scyl3, Selp, ENSMUSG00000103383, Dpt, Sft2d2,
Mpc2, Dcaf6, Creg1, ENSMUSG00000088618, ENSMUSG00000102363, Gm37856, Gm7626, Styxl2, Ildr2, Pogk, Gm37982, ENSMUSG00000102909, Uck2, Mir6347, Aldh9a1, Mgst3, Rxrg, Sh2d1b1, Gm10522, Fcgr2b, Fcgr4, Tomm40l, Ndufs2, Adamts4, Ppox,
Usp21, Ufc1, Usf1, ENSMUSG00000094668, Alyref2, ENSMUSG00000091993, Nhlh1, Pex19, Dcaf8, Atp1a2, Gm37145, Slamf8, Crp, Spta1, Fmn2, Grem2, Fh1, Sdccag8, Cep170, ENSMUSG00000103367, Gm15423, Gm26801, Zbtb18, ENSMUSG00000101746, Ahctf1,
ENSMUSG00000073486, Gm37070, Psen2, Gm31728, Stum, Gm38293, H3f3a, H3f3aos, Sde2, Tmem63a, Gm36961, Ephx1, Gm37431, Enah, Fbxo28, Gm37542, Disp1, Aida, Brox, Gm38108, Dusp10, 1700056E22Rik, Gm23349, Mtarc2, Gm38251,
Iars2, Gm37785, Tgfb2, Gm29491, ENSMUSG00000104394, Gm37896, Kctd3, Ptpn14, Rps6kc1, Vash2, ENSMUSG00000103964, Atf3, D730003I15Rik, Pacc1, Lpgat1, Traf5, Gm26879, Hhat, A730013G03Rik, ENSMUSG00000100872, Sertad4, Gm15867, Syt14, A130010J15Rik, ENSMUSG00000089683,
Hsd11b1, G0s2, 4930503O07Rik, Plxna2, Cr1l, Gm6667, Akap12, Zbtb2, Ccdc170, Gm3266, Esr1, Syne1, ENSMUSG00000096553, Vip, Mtrf1l, ENSMUSG00000112179, Gm10945, Gm21321, Ulbp1, Pcmt1, Lats1, Ppil4, Ginm1, Gm30906, Ust,
ENSMUSG00000111165, Gm48728, Stxbp5, ENSMUSG00000112146, Adgb, Rab32, Shprh, Utrn, B230208H11Rik, Stx11, Gm47691, Adgrg6, ENSMUSG00000111888, Gm40604, Gm20125, Txlnb, Gm20655, Abracl, Reps1, Nhsl1, Tnfaip3, Gm48563, Ifngr1, Map3k5, ENSMUSG00000111447,
Pde7b, Ahi1, ENSMUSG00000110967, E030030I06Rik, ENSMUSG00000097053, ENSMUSG00000097352, ENSMUSG00000097012, Tbpl1, LOC139637970, Gm17794, Stx7, Gm15271, ENSMUSG00000087400, Enpp3, Arg1, ENSMUSG00000112758, ENSMUSG00000089048, Epb41l2, Gm9767, Tmem200a, ENSMUSG00000111950, Lama2, Ptprk, 9330159F19Rik, Gm232,
Ncoa7, Nkain2, Gm48045, Tspyl1, Tspyl4, Gm26564, Frk, Gm47044, Hs3st5, ENSMUSG00000046463, Gm31378, Tube1, Fam229b, ENSMUSG00000111055, Fyn, Traf3ip2, Gm16364, Rev3l, Slc60a2a, Ddo, Mettl24, Fig4, Mical1, Cd164, Cep57l1,
Sesn1, Foxo3, Snx3, Sec63, Scml4, ENSMUSG00000111293, 9030612E09Rik, Sobp, Pdss2, Bend3, Prdm1, Gm48065, Gm48066, Gm47392, Gm26016, Gm47433, D030045P18Rik, Grik2, Gm48123, Ascc3, ENSMUSG00000112843, Slc35f1, Gm47622, Asf1a, Mcm9,
Man1a, Gm16998, Tbc1d32, Gm36595, Hsf2, 4930467K11Rik, Fabp7, Lims1, ENSMUSG00000055958, Gm23223, P4ha1, ENSMUSG00000071280, Ddit4, Chst3, Vsir, Tbata, Adamts14, Rpl27a-ps1, Gm48074, Pald1, Lrrc20, D830039M14Rik, Gm28447, Hk1, Hk1os,
Supv3l1, 4930507D05Rik, Ddx21, Gm47257, Slc25a16, Hnrnph3, Pbld1, Mypn, Gm28139, Jmjd1c, Nrbf2, Egr2, Ado, Zfp365, Arid5b, 4930545H06Rik, Rhobtb1, A930033H14Rik, Cdk1, Ank3, Mrln, Slc16a9, 4930533K18Rik, Bicc1, Tfam,
Ube2d1, Zwint, Pcdh15, Rsph14, Specc1l, Adora2a, Upb1, Gm48158, Lrrc75b, Ggt5, Smarcb1, Zfp280b, Slc5a4a, Prmt2, Gm16240, Lss, Col6a1, Slc19a1, Adarb1, Slx9, Itgb2, Sumo3, Krtap10-33, Gm48178, Krtap10-20,
Icosl, Pwp2, Trappc10, Agpat3, Gm47992, Gm56820, ENSMUSG00000112641, Rrp1, Mir6410, Pdxk, Hacl2, Syde1, ENSMUSG00000112021, Plpp2, Madcam1, Cdc34, Bsg, Fstl3, Palm, Gm48495, Ptbp1, E130317F20Rik, Grin3b, Tmem259, ENSMUSG00000095615,
Cnn2, Abca7, Sbno2, Midn, Cirbp, Pwwp3a, Pcsk4, Reep6, Plk5, Mex3d, ENSMUSG00000104429, Adat3, Scamp4, Csnk1g2, Amh, Jsrp1, Sppl2b, Gadd45b, Gng7, Eef2, Dapk3, ENSMUSG00000053603, Mir1191b, Nfic, Gna11,
Tle5, BC024063, AU041133, ENSMUSG00000112110, Zfp938, Glt8d2, Hcfc2, Nfyb, Txnrd1, Gm38560, Chst11, Gm40723, Washc4, Gm47244, Nuak1, Gm47962, Tcp11l2, Polr3b, ENSMUSG00000097309, Ric8b, Mterf2, Cry1, Abtb3, ENSMUSG00000112479, ENSMUSG00000111884,
Gm15990, Gm19989, Hsp90b1, ENSMUSG00000092686, Ttc41, Gm16271, Igf1, Gm48476, Dram1, Gnptab, Mybpc1, Arl1, Gm4925, Ano4, Gm47591, Gm47081, Mir7688, Ntn4, Usp44, ENSMUSG00000097689, Gm48126, Gm16155, Tmcc3, Mir7211, Cradd,
2310039L15Rik, Socs2, Mrpl42, Nudt4, ENSMUSG00000112439, Gm47669, ENSMUSG00000112289, Gm47708, Gm24433, Eea1, ENSMUSG00000112316, Gm48427, Gm33782, Gm48507, Dcn, Gm37631, Atp2b1, Poc1b, Galnt4, Gm48768, Dusp6, ENSMUSG00000112544, Gm34921, Gm48085, Kitl,
Slc6a15, Acss3, Myf5, Gm29685, Syt1, ENSMUSG00000105768, Nav3, Gm23698, Csrp2, Gm48851, Osbpl8, Nap1l1, Phlda1, Gm28592, ENSMUSG00000112430, ENSMUSG00000112706, Glipr1, Kcnc2, Trhde, ENSMUSG00000084865, Tbc1d15, Thap2, Zfc3h1, Lgr5, Cnot2,
Gm31593, D630029K05Rik, ENSMUSG00000112242, Cct2, Cpm, Mdm2, Rap1b, Gm19090, Grip1, Llph, Mir763, Gm38289, Wif1, Gm48591, Rassf3, Gm35696, Tbk1, Srgap1, Avpr1a, Ppm1h, ENSMUSG00000112417, Gm47582, Gm36208, Mon2, Tafa2,
Gm47840, Slc16a7, Gm47862, Gm30539, Ctdsp2, Avil, Tsfm, Mettl1, Eef1akmt3, Marchf9, Cdk4, Dctn2, Mbd6, ENSMUSG00000092593, Mars1, ENSMUSG00000098057, R3hdm2, Shmt2, ENSMUSG00000086499, Lrp1, Gm48815, Stat6, Nab2, ENSMUSG00000040195, Naca,
Atp5f1b, Snord59a, ENSMUSG00000111947, Baz2a, Spryd4, Timeless, Apof, Il23a, Cnpy2, Cs, Coq10a, ENSMUSG00000088393, Gm17201, Nabp2, Rnf41, Smarcc2, Myl6, Myl6b, Gm29585, Esyt1, Pa2g4, Erbb3, Ikzf4, Suox, Rab5b,
Mmp19, Dnajc14, Gdf11, Cd63, Rdh5, Bloc1s1, Itga7, Neurod4, Gm31793, Patz1, Limk2, Rnf185, 8430429K09Rik, ENSMUSG00000088519, Inpp5j, Selenom, Smtn, Morc2a, Tug1, Osbp2, Slc35e4, Tcn2, Pes1, Gal3st1, ENSMUSG00000084170,
Rnf215, Lif, Gm11960, Gm11032, Ascc2, Thoc5, Ap1b1, Gm25142, Kremen1, Znrf3, Xbp1, Pgam2, Aebp1, Myl7, Ddx56, Ogdh, Zmiz2, H2az2, Snhg15, Snora9, Ccm2, Gm24000, Igfbp3, Hus1, Upp1,
Grb10, Plek, Pno1, Dnaaf10, Spred2, Cep68, Sertad2, Aftph, Ugp2, Gm12043, Gm12050, B3gnt2, Gm24917, Commd1, 1700030C12Rik, Gm47279, Dema1, Papolg, ENSMUSG00000084769, Vrk2, ENSMUSG00000068314, Ccdc88a, Gm12092, Rtn4, Gm12094,
Eml6, Sptbn1, Gm8098, Cimip6, ENSMUSG00000087474, Chac2, Stc2, ENSMUSG00000085772, Cpeb4, Nsg2, Rhbdf1, Ubtd2, Stk10, Fbxw11, Pank3, Fbll1, Wwc1, Mat2b, Gabra1, C1qtnf2, Pwwp2a, Ttc1, Gm12153, Thg1l, Mir8100,
Rack1, Gm25296, Trim41, Trim7, Cdk2ap1rt, Irgm1, Psme2b, Ifi47, ENSMUSG00000082116, Zfp62, Gm12189, Or2y1c, Or2y1, ENSMUSG00000092894, Mapk9, Tbc1d9b, Sqstm1, Mgat4b, Mir6919, Gm26542, Ltc4s, Maml1, Rufy1, Zfp354a, Phykpl,
ENSMUSG00000084744, Vdac1, Aff4, Shroom1, Gm74490, ENSMUSG00000049427, Kif3a, A430108G06Rik, Mir7671, Irf1, Carinh, Cdc42se2, Lyrm7, Tnip1, Gm2a, Slc36a1, Sparc, Mfap3, Fam114a2, Larp1, Faxdc2, Gm12246, Irgm2, Igtp, Gm5038,
Zfp692, Zfp672, ENSMUSG00000087347, Gm12258, Rnf187, Trim11, 2310058D17Rik, Gjc2, Guk1, Mrpl55, 2610507I01Rik, Wnt9a, Snap47, Jmjd4, Or2b11, Mprip, Flcn, ENSMUSG00000087249, Nt5m, Med9, Med9os, Rai1, ENSMUSG00000098349, Drg2, Flii,
Mief2, Mir5100, Natd1, Usp22, Rps13-ps5, Aldh3a1, Mapk7, B9d1, ENSMUSG00000060808, Akap10, Gm12273, Specc1, Adora2b, Ubb, ENSMUSG00000087120, ENSMUSG00000085748, Trpv2, ENSMUSG00000077457, ENSMUSG00000085762, ENSMUSG00000086674, Fbxw10, ENSMUSG00000086677, Cdrt4os1, Pmp22, ENSMUSG00000085532,
Hs3st3b1, Cox10, ENSMUSG00000087497, Hs3st3a1, Arhgap44, Stx8, Cfap52, Gm12304, C78197, Mir6406, Gm12305, Ntn1, Pik3r5, Ccdc42, Ndel1, Pfas, Borcs6, ENSMUSG00000072809, Tmem107, Gm12306, ENSMUSG00000088787, Per1, 9130213A22Rik, Aloxe3, Cntrob,
Trappc1, Rnf227, Cyb5d1, Naa38, Kdm6b, Sox15, Zbtb4, Chrnb1, Tmem256, Kctd11, Mir6924, Eif5a, Gabarap, Phf23, Dlg4, Slc16a11, Slc16a13, Bacc1, Rnasek, Gm21988, Arrb2, Pld2, ENSMUSG00000072768, Slc25a11, Rnf167,
Eno3, Camta2, Zfp3, Rabep1, Dhx33, Pimreg, Xaf1, Spns2, Ube2g1, Haspin, P2rx5, Tax1bp3, Emc6, Ctns, Shpk, Mettl16, Mir6926, Srr, Smg6, Gm28180, Hic1, Rpa1, Smyd4, Serpinf1, Gm12336,
Mir22hg, Mir22, Prpf8, Mir3971, Pitpna, Myo1c, Dbil5, Gemin4, Glod4, Mrm3, Nxn, Timm22, Abr, Gm12341, Gosr1, Blmh, Ssh2, Coro6, Ankrd13b, Git1, Nufip2, Myo18a, Dhrs13, Dhrs13os, Flot2,
Nek8, Tlcd1, Mir7653, Rab34, Bltp2, Spag5, Slc46a1, Sarm1, Vtn, Nlk, Ccnq, Nos2, Ksr1, ENSMUSG00000081000, Wsb1, ENSMUSG00000070354, Evi2a, Mir193a, ENSMUSG00000086474, Gm24454, Rnf135, 5730455P16Rik, C030013C21Rik, Tmem98, ENSMUSG00000109297,
Cct6b, Zfp830, Rffl, Rad51d, Fndc8, Slfn8, Ap2b1, Ccl9, Synrg, Dusp14, Mrm1, Dhrs11, 4930502E09Rik, Usp32, Bcas3, Mir5110, ENSMUSG00000069785, Tbx4, ENSMUSG00000088230, Med13, Tubd1, Rps6kb1, Ypel2, Gdpd1, Gm11479,
Ska2, Prr11, Trim37, Gm11491, Rad51c, Tex14, ENSMUSG00000099291, ENSMUSG00000104856, ENSMUSG00000098641, ENSMUSG00000104896, Mtmr4, Supt4a, Mks1, Gm15892, Vezf1, ENSMUSG00000018378, ENSMUSG00000108634, Mir378b, Gm15893, Akap1, Elobl, Coil, Trim25, Dgke, ENSMUSG00000085798,
Mmd, Tom1l1, ENSMUSG00000064743, Nme1, Nme1-nme2, B230206L02Rik, Tob1, Cacna1g, Rsad1, Lrrc59, Xylt2, Gm11542, ENSMUSG00000089404, Sgca, Ppp1r9b, Pdk2, Fam117a, Gm11521, Spop, Nxph3, Ttll6, Hoxb6, ENSMUSG00000075589, Gm11537, Nfe2l1,
Copz2, Mir152, Cdk5rap3, D030028A08Rik, Sp2, Gm11532, Kpnb1, Socs7, Arhgap23, Cwc25, Lasp1, B230217C12Rik, Med1, Ormdl3, Psmd3, ENSMUSG00000085955, Nr1d1, Cdc6, Rara, Gjd3, Top2a, Igfbp4, Smarce1, Krt10, Gm11940,
Krtap1-5, Krtap1-3, Krtap4-2, Krtap4-25, Krtap9-21, Krtap31-1, Krtap29-1, Krtap16-1, Gm12347, Acly, Dnajc7, Nkiras2, Gm44544, Dhx58, Stat5b, Stat5a, Stat3, Coasy, Mlx, Ccr10, Ramp2, Gm11618, Rundc1, Gm27029, Ptges3l,
Vat1, Rnd2, Nbr1, Brca1, Rdm1, ENSMUSG00000085594, 4930417O22Rik, Sost, Dusp3, Cfap97d1, Tmem101, Ubtf, Bloodlinc, Slc25a39, Grn, ENSMUSG00000092641, Fzd2, ENSMUSG00000086283, Hexim1, Hexim2, Efcab15, ENSMUSG00000078635, Gm11643, Lyzl6, Kansl1,
ENSMUSG00000082706, Myl4, Itgb3, Mettl2, Mrc2, Map3k3, Limd2, ENSMUSG00000075480, Smarcd2, Prr29, Ern1, Snord104, Gm22711, ENSMUSG00000105884, Milr1, Ddx5, ENSMUSG00000083356, Bptf, Gm11715, Gm11656, Rgs9, Amz2, Wipi1, Prkar1a, Fam20a,
ENSMUSG00000087393, Abca8b, Abca9, Sox9, ENSMUSG00000075437, Cog1, Vcf1, Mtnap1, 1700092K14Rik, Rpl38, Ttyh2, Btbd17, Nherf1, Nat9, Slc38a12, Fdxr, Hid1, Mrpl58, Nt5c, Sumo2, Nup85, Mif4gd, Grb2, Smim5, Galk1,
H3f3b, Wbp2, Foxj1, Ubald2, Prpsap1, Sphk1, Sphkos, Rhbdf2, Snord1b, St6galnac2, Mfsd11, Srsf2, Gm11731, Sec14l1, Septin9, Gm11729, Gm11734, ENSMUSG00000054418, Tmc6, 6030468B19Rik, Syngr2, Gm20708, Birc5, ENSMUSG00000085434, Socs3,
Pgs1, Cyth1, Timp2, Lgals3bp, Cant1, C1qtnf1, Cbx4, Ccdc40, Tbc1d16, Gaa, Mir1932, Chmp6, Cep131, Tepsin, Ndufaf8, Oxld1, Ccdc137, Slc25a10, ENSMUSG00000086929, ENSMUSG00000053613, Cenpx, Fasn, Gm28192, Csnk1d, Gm11774,
Sectm1b, Fn3k, Rab10os, Gm48511, Asxl2, 1110002L01Rik, Ncoa1, 2900045O20Rik, Gm31938, Gm6682, Ubxn2a, ENSMUSG00000073233, ENSMUSG00000112694, Rhob, 5033421B08Rik, ENSMUSG00000042976, Gm47391, ENSMUSG00000103287, ENSMUSG00000113275, Mycn, Gm4929, Lpin1, Gm36495, Kcnf1, Odc1,
Gm22748, Gm48313, Hpcal1, Asap2, ENSMUSG00000118655, Cpsf3, ENSMUSG00000062352, Ywhaq, Gm4419, Cys1, Rrm2, Mboat2, 2900060N12Rik, Id2, Rsad2, Gm47878, Adi1, Eipr1, Gm48904, Gm31508, Gm31333, Pxdn, Lamb1, Dld, Cbll1,
Gm19056, Gm18622, Gm47961, ENSMUSG00000092931, Gm16267, Atxn7l1, F730043M19Rik, Hdac9, Ahr, Gm48236, Gm29007, Dgkb, Etv1, Gm18442, ENSMUSG00000113933, Arl4a, Arl4aos, Lsmem1, Gm17056, Immp2l, Lrrn3, ENSMUSG00000113420, Pnpla8, Gm47096, Nrcam,
Stxbp6, ENSMUSG00000111959, Hectd1, ENSMUSG00000064663, 1700031P21Rik, Egln3, Sptssa, ENSMUSG00000113467, Mettl28, Srp54a, Ppp2r3c, Prorp, Nfkbia, Mia2, Gm527, Togaram1, Fkbp3, Mis18bp1, 9330151L19Rik, Gm49383, Klhdc2, 5830428M24Rik, Vcpkmt, Atl1, Map4k5,
Gm3086, Actr10, 4930404H11Rik, Daam1, Gm7986, Gpr135, Dhrs7, Six4, Mnat1, Slc38a6, Gm33929, Gm8075, Hif1a, Sertad4b-ps, Rhoj, ENSMUSG00000112096, Zbtb1, Zbtb25, Hspa2, 4930426I24Rik, Plekhg3, Mir5135, Fntb, Churc1, Rab15,
Fut8, ENSMUSG00000112150, Gphn, Gm48226, Tmem229b, Gm17195, Rad51b, 9430078K24Rik, Gm5654, Actn1, Gm47766, Dcaf5, Exd2, Erh, Slc39a9, Susd6, Gm47941, Srsf5, ENSMUSG00000112880, Ttc9, Pcnx1, Dcaf4, Psen1, Riox1, Gm26571,
Acot2, ENSMUSG00000113776, Entpd5, Bbof1, Gm48709, Gm38355, Mir6938, Acyp1, Zc2hc1c, Nek9, Tmed10, Gm47819, Ttll5, Erg28, Tgfb3, Gm48008, Gm805, 4732487G21Rik, Gm48101, Irf2bpl, Gstz1, Pomt2, Tmed8, Samd15, Snw1,
3200001D21Rik, 4930473H19Rik, Tshr, Gm47804, Ston2, Gm18504, Flrt2, Gm48015, Ptpn21, Zc3h14, ENSMUSG00000113341, Gm47116, Foxn3, Efcab11, Tdp1, Kcnk13, ENSMUSG00000113268, Psmc1, Calm1, Gm10432, Dglucy, ENSMUSG00000113817, Fbln5, Cpsf2, Ndufb1,
Unc79, Asb2, Ifi27, Serpina6, Syne3, ENSMUSG00000088789, Mir3069, ENSMUSG00000113722, Bdkrb1, Ccdc85c, Eml1, Evl, Gm16596, Slc25a47, B830012L14Rik, Mir667, Gm34667, ENSMUSG00000113361, Gm17111, Hsp90aa1, Zfp839, Traf3, Exoc3l4, Gm266, Mark3,
Klc1, ENSMUSG00000113088, Rd3l, Kif26a, Adss1, Akt1, Cep170b, ENSMUSG00000113830, ENSMUSG00000097476, Pacs2, Crip2, Gm48620, Macc1, Gdi2, Tasor2, Akr1c14, Gm47450, Gm35413, Klf6, Gm47514, ENSMUSG00000114195, Pitrm1, Dip2c, Gm48890, Gm48888,
Heatr1, Edaradd, Gm30239, ENSMUSG00000065158, ENSMUSG00000078141, Gm18262, Gm18263, ENSMUSG00000084734, Gng4, Tbce, Gli3, ENSMUSG00000097806, Inhba, Trgv7, Trim27, ENSMUSG00000082396, Zkscan8, Zfp184, Gm11280, H4c9, Gm48356, Abt1, C230035I16Rik, Btn2a2, H4c6,
H1f4, H4c3, Gm11343, Carmil1, BC005537, Acot13, Tdp2, Nrsn1, Gm11352, A330102I10Rik, E2f3, Uqcrfs1, Foxf2, 1700018A04Rik, ENSMUSG00000098266, Wrnip1, Serpinb1a, Gm11382, Serpinb6b, Serpinb9, Gm11384, Serpinb6a, 1110046J04Rik, Ripk1, Psmg4,
Gm47152, Gm47151, Prpf4b, Fam217a, Eci2, 1700011B04Rik, ENSMUSG00000100760, Gm47730, Gm29458, ENSMUSG00000100022, ENSMUSG00000114828, Rreb1, Ssr1, ENSMUSG00000098481, Txndc5, Bloc1s5, Gm47400, Eef1e1, Gcnt2, ENSMUSG00000114662, Pak1ip1, A730081D07Rik, Smim13, Gm48570, Gm5082,
ENSMUSG00000100071, Phactr1, Tbc1d7, Gfod1, Mylip, Gm47460, Gm47523, Nhlrc1, Tpmt, Kdm1b, 4931429P17Rik, ENSMUSG00000097375, Gm37238, ENSMUSG00000095214, Ninj1, Fgd3, Bicd2, Tes3-ps, Ogn, Gm48052, Fbxw17, Gm32834, Cks2, Gadd45g, Nfil3,
Gm48550, Sfxn1, Gm48623, Simc1, Rnf44, Tspan17, Prelid1, Grk6, Mir6944, B230219D22Rik, Pcbd2, Smad5, Idnk, Gm48295, Gm47918, Naa35, Isca1, ENSMUSG00000089875, Gm48397, Gas1, ENSMUSG00000096212, ENSMUSG00000113626, Gm3325, Zfp808, ENSMUSG00000076246,
Zfp935, Gm49359, Zfp934, Platr25, ENSMUSG00000096098, Gm47584, Gm47585, Gm47602, Fancc, Ptch1, Slc35d2, Habp4, Cdk20, ENSMUSG00000113696, Gm7712, Ptdss1, Mterf3, Gm28557, Zfp457, Zfp595, Zfp729b, Zfp729a, ENSMUSG00000114923, Zfp738, Krabd5,
Med10, Ice1, ENSMUSG00000113909, Gm47902, Lpcat1, Clptm1l, Lrrc14b, Gm8227, ENSMUSG00000112964, Gm47469, Gm46430, Cast, ENSMUSG00000086743, Ell2, ENSMUSG00000114125, Glrx, Gpr150, Arsk, Skic3, Mctp1, Arb2a, ENSMUSG00000114379, Edil3, ENSMUSG00000089940, Zcchc9,
Fam151b, Homer1, Lhfpl2, Gm15907, Wdr41, F2r, Gm8712, Cert1, Gm48133, Gcnt4, Gm48609, Gfm2, Nsa2, Hexb, Enc1, ENSMUSG00000092116, Tnpo1, Ptcd2, Mrps27, Map1b, ENSMUSG00000114282, Gm26559, Gm47158, Mccc2, Smn1,
Naip2, Gtf2h2, Gm47533, Gm41043, Pik3r1, Mast4, Gm47849, Nln, Sgtb, Trappc13, Trim23, Shld3, Adamts6, AI197445, Pde4d, Gpbp1, ENSMUSG00000114656, Il6st, Slc38a9, Plpp1, Ccno, Cdc20b, Mir449c, Gm10734, Pelo,
Itga1, Gm49395, Gm47892, Isl1, Parp8, Fgf10, ENSMUSG00000086709, Nnt, ENSMUSG00000116207, Gm8396, Kctd6, Fam107a, Gm48595, Psmd6, Gm48857, Oxsm, Ngly1, Nr1d2, ENSMUSG00000114548, Gm2237, Nid2, Gng2, Mrps16, Synpo2l, Sec24c,
Chchd1, ENSMUSG00000097577, Ndst2, Camk2g, Gm30108, Ap3m1, Adk, Dusp29, Comtd1, A430057M04Rik, ENSMUSG00000114352, Gm37590, Gm26660, Gm32307, Gm47920, Zcchc24, Crb1-ps, Il17rd, Gm48005, Selenok, Tkt, Prkcd, ENSMUSG00000114553, Mustn1, Sema3g,
Sh3bp5, Hacl1, Btd, Gm49387, Ankrd28, ENSMUSG00000115120, Galnt15, Gm49084, Gm23946, Ogdhl, ENSMUSG00000115523, Gm49202, Gpr15lg, ENSMUSG00000115354, Gm49087, Styx, ENSMUSG00000115275, Fermt2, Gm49123, Ddhd1, Mir5131, E130120K24Rik, Samd4, ENSMUSG00000115100, ENSMUSG00000115410,
Lgals3, Gm48986, Fbxo34, Gm35166, Ktn1, 4930447J18Rik, Ttc5, Tep1, Pip4p1, Rnase10, Rnase4, Ang, Zfp219, Gm49086, Supt16, ENSMUSG00000097533, Chd8, Gm43766, Tox4, Rab2b, Trav12-2, Trav12-3, Gm43551, Trav3-3, Trav3-4,
Trdj1, Trdd2, Abhd4, Oxa1l, Mmp14, ENSMUSG00000096030, Haus4, Ajuba, Gm17606, Cdh24, Acin1, 1700123O20Rik, Ppp1r3e, Gm49130, Ngdn, ENSMUSG00000100162, Dhrs4, Rabggta, Nynrin, Mcpt8, Gm4819, Cpap, Parp4, Zmym2, Gm8971,
Il17d, Eef1akmt1, 1700039M10Rik, Micu2, ENSMUSG00000097303, Fgf9, Mtmr6, Spata13, Tnfrsf19, 4930556J02Rik, Dleu2, ENSMUSG00000097997, ENSMUSG00000098626, ENSMUSG00000102151, Ints6, Fdft1, Xkr6, ENSMUSG00000087652, Kif13b, Hmbox1, Ints9, Extl3, Ccdc25, Ptk2b, Bnip3l,
Ppp2r2a, ENSMUSG00000114697, ENSMUSG00000114621, Mir6950, 9930012K11Rik, Sorbs3, Gm49417, Bmp1, Dmtn, Gm49293, Lpar6, Itm2b, Esd, Lrch1, 1700108F19Rik, Enox1, Dgkh, Vwa8, Kbtbd6, Wbp4, Elf1, Sugt1, Gm49061, Diaph3, Pcdh9,
Klhl1, Klf5, Cln5, Pou4f1, Gm23437, Slitrk1, Gm18580, Slitrk5, Mir17hg, Gpc6, ENSMUSG00000115774, Cldn10, Dzip1, Mbnl2, Dock9, Zic5, Ggact, 4930594M22Rik, Tmtc4, Itgbl1, Selenop, Rimoc1, Gm2093, Plcxd3, C7,
Gm20957, Dab2, Rictor, Ranbp3l, C1qtnf3, Rxfp3, Tars1, Npr3, Gm5144, ENSMUSG00000115441, Zfr, Cdh10, Cdh18, ENSMUSG00000115261, ENSMUSG00000097452, Basp1, Gm5468, Myo10, Zfp622, Gm6330, Fbxl7, Dap, Ropn1l, Gm49208, Cmbl,
Cpq, Laptm4b, Matn2, Rida, Pop1, Cox6c, Polr2k, Gm34150, Gm34529, Gm15941, Gm35019, Rrm2b, ENSMUSG00000115249, Klf10, Azin1, Gm49077, 2310043O21Rik, Atp6v1c1, Gm45924, Baalc, Gm49097, Cthrc1, Slc25a32, Dcaf13, Lrp12,
Zfpm2, Oxr1, ENSMUSG00000097232, Gm24751, Gm49438, Gm49439, Angpt1, ENSMUSG00000097805, Emc2, Gm10373, Eny2, Nudcd1, Trps1, Gm19303, Utp23, Ext1, Samd12, Tnfrsf11b, Ccn3, Enpp2, Dscc1, Deptor, Gm9920, Mtbp, Mrpl13,
ENSMUSG00000115200, Gm49210, ENSMUSG00000114969, Has2os, Has2, Gm16006, Derl1, 9130401M01Rik, Atad2, Ntaq1, Fbxo32, Gm15943, Tmem65, Rnf139, Gm49356, Ndufb9, Tatdn1, Gm7691, ENSMUSG00000116498, Myc, ENSMUSG00000098308, ENSMUSG00000099295, Cyrib, Asap1, ENSMUSG00000115752,
Adcy8, Tmem71, Tg, Ccn4, ENSMUSG00000091412, St3gal1, 4930573C08Rik, Peg13, Ptk2, Gm49066, Slc45a4, Ptp4a3, Arc, 4933427E11Rik, Them6, Ly6e, ENSMUSG00000099034, Gm15945, Rhpn1, Mafa, Zc3h3, Gm9568, Gsdmd, Eef1d, Tigd5,
Gfus, Sack1h, Iqank1, Scrib, Puf60, Nrbp2, Eppk1, Plec, ENSMUSG00000088128, Parp10, Gpaa1, Scx, Hsf1, Scrt1, Adck5, Gm49413, Cpsf1, Tonsl, Kifc2, Zftraf1, Slc33a2, Lrrc14, Recql4, Arhgap39, Commd5,
1110038F14Rik, Gm49540, Mb, Apol6, Rbfox2, ENSMUSG00000116413, Apol9a, Apol10b, Apol11b, Apol9b, Gm49410, Pvalb, C1qtnf6, Mfng, Cdc42ep1, ENSMUSG00000097085, Gga1, ENSMUSG00000084864, Pdxp, Lgals1, Triobp, H1f0, Gm49544, Gm49471, Micall1,
Gm10863, Tmem184b, Csnk1e, Josd1, Dnal4, Cbx6, Npcd, Cbx7, Snord83b, Rpl3, Tab1, Mief1, Atf4, Adsl, Sgsm3, Mrtfa, 4930483J18Rik, Tef, Gm17597, Gm49476, Polr3h, Csdc2, Pmm1, Ccdc134, Srebf2,
Cenpm, Smim45, Smdt1, Gm20324, Gm29019, Rrp7a, Poldip3, Rnu12, Cyb5r3, Arfgap3, Tspo, Prr5, Phf21b, 5031439G07Rik, Fbln1, Atxn10, Wnt7b, Lncppara, Gtse1, ENSMUSG00000089680, ENSMUSG00000086424, ENSMUSG00000115918, Creld2, Alg12, Pim3,
Trabd, 1810021B22Rik, Mapk11, Plxnb2, Dennd6b, Ppp6r2, Ncaph2, Lmf2, Sco2, Chkb, ENSMUSG00000079242, Gm44502, Rabl2, Alg10, Mir7648, Slc2a13, Gxylt1, Yaf2, ENSMUSG00000116237, Ano6, Gm49173, Gm17546, Slc38a1, Slc38a2, Gm38144,
Endou, Rapgef3, Vdr, Tmem106c, Senp1, ENSMUSG00000097150, Snora2b, Ccnt1, ENSMUSG00000091050, Adcy6, Cacnb3, Drc2, Fkbp11, Arf3, Prkag1, Rhebl1, Gm49442, Tuba1b, 4930578M01Rik, Tuba1c, Prph, Dnajc22, Prpf40b, Fmnl3, Nckap5l,
ENSMUSG00000096448, Gm17349, Lima1, Larp4, ENSMUSG00000100084, Dip2b, Tmt1a, Tmt1a3, Tmt1a2, Methig1, 1110013H19Rik, Smagp, AU021063, Tamalin, A330009N23Rik, Smim41, Gm49499, Krt80, Mir1941, Eif4b, Tns2, Spryd3, Zfp740, Rarg, Pfdn5
